acetate transmembrane transport
Candida albicans SC5314, Gene Ontology annotations

The process in which acetate is transported across a membrane. Acetate is the 2-carbon carboxylic acid ethanoic acid.

Identifier: GO:0035433
Synonyms: acetate membrane transport
Parent terms: is a acetate transport; is a carboxylic acid transmembrane transport
Aspect: biological process
Evidence codes: IMP mutant phenotype

Genes annotated directly (1):
- ATO1 (Ato1p): acts upstream of or within, IMP PMID:40899833
